# ZNF490 (zinc finger protein 490)

Organism: Homo sapiens
Source: ChEA3 tissue library, lung
Content: genes co-expressed with the factor in samples of this tissue

Co-expressed genes (300):
CYP2B6, CTC-539A10.7, C5AR2, AC073065.3, LYRM2, AC110926.4, IRAK1BP1, GNAI3, SCIMP, KBTBD12, PTGR2, CCDC90B, ACBD7, SSTR2, FAM153CP, ZNF675, ZDHHC24, IZUMO1, GTF2IP7, TIMM23B, C2orf92, HACE1, SLC4A8, KCNG4, GEMIN6,
HSPA8P18, RP11-771F20.1, NCBP3, AS3MT, IZUMO2, SLC7A9, GPR82, RPL21P131, C12orf43, TCF23, MICOS10, RP11-648O15.1, LRRD1, ZNF814, HAMP, CELP, RP11-465N4.2, AC008132.13, RPL21P112, GSTT4, ZNF563, RBM43, RP11-226E21.4, PLEKHD1, ZNF616,
TMEM14DP, ZNF8, RP11-305B6.1, RP13-130D24.1, AOC4P, ZNF850, HMGB1P45, ZNF684, RP11-390M11.1, ZNF766, CLNK, CFL1, TMEM266, SPATS2, FADS6, ZNF200, RPS6P20, ASB18, CATSPERG, ZNF264, MRO, ZFHX4, NANOG, RP11-23E10.4, ZNF426,
CTC-329H14.1, RASGRP3, ZNF716, ABHD12B, RP11-367G18.2, AC004953.1, LENG9, DNAJC16, SYNPO2L, ARSG, AC008565.1, FHIT, C2orf81, SMARCE1P1, RP11-203F10.6, RCVRN, TSLIG3C, CCDC27, PHKG1, FBXO24, FRA10AC1, ZNF383, ZNF785, CA5A, PLA2G2C,
C3orf62, CTC-425K20.1, RPL21P66, DYNLL1P7, ZNF556, MRPS31P5, HOGA1, RPL21P42, RP11-434D12.1, RP11-307A17.2, KLHL33, FAM153B, RP11-515E23.1, COL9A1, THAP3, NOS1, FER1L5, ZNF793, KIR3DX1, RFTN2, BTBD10P1, STRC, FGF9, GK5, SLC25A30,
PKD1L2, PDE6A, MYCBPAP, ZNF208, MED18, ACSM2B, NIBAN3, RALBP1, HOXB5, SPRYD3, RNF157, C3orf70, ZNF497, RCL1, ZFP30, TCEAL3, ARSK, ZNF445, RPS6KA5, BCAS4, USP48, RP11-111M22.2, CLIC4P1, CFAP68, ZNF99,
RP11-347C12.3, CTD-2550O8.5, HINFP, MAPKAPK5, SLC35E3, SIGLEC8, MTND1P15, OR7D2, RP11-804M7.1, RP11-546B8.5, TSSC2, FAM221A, TMEM191C, MLIP, ZNF273, ZBTB8B, GRIK4, CATSPER2, SLC13A5, RWDD4P1, ETFB, TMEM236, PPP5D1P, OLAH, MTO1,
RPS15AP11, TBC1D32, SERPINA10, HAP1, ZNF169, TRMT10B, RPL32P3, SCAI, MYH3, CFAP92, GSTM4, RP11-151F5.2, ZNF350, C12orf60, DAND5, PCDHGA6, FUT8, DISP2, CTD-3214H19.12, ANKLE1, A1BG, ST13P5, GYG2P1, KCNK6, MAPT,
CTC-281F24.3, SREK1IP1, GLB1L3, LRRC57, ZNF519, ZNF891, SLITRK5, XKR9, ALG11, RPL21P126, PAAF1, GABRG3, SLC9A4, CCDC150, NUFIP1P1, EIF2AK2, MCF2L2, RP11-3D23.1, ZNF674, SFXN2, HELB, NKAP, ZNF788P, ABRAXAS1, ZNF225,
GABPB2, MORN3, CINP, COX18, ZNF713, RP11-701I24.1, THOC5, CRYBB2P1, HSD17B13, YIPF4, CTD-2521M24.4, MRE11, EIF4E, IGHVII-30-43, CRACR2A, CYB5R5, HVCN1, KIAA2012, CA6, SPDYE21, PIGH, ZNF527, MGAT4C, NPM1P33, IRGQ,
SLC25A45, MPV17L, PPEF1, KCNB1, NPFFR1, ZNF506, ZNF431, NPM1P39, DNAAF8, CCDC30, CCDC122, SLC29A4, XKR4, RP11-737O24.3, PXMP4, MIXL1, HYKK, SLC24A2, INO80C, RP1-99E18.2, GRM7, ACOT11, LRTOMT, PDE12, UEVLD,
RDH5, AGO3, MRPL47, DGCR5, KCNA7, CHST12, RP11-52B19.10, SLC28A2, ACSM2A, ZNF667, ZNF844, STOML1, RP1L1, LRRC58, ELMOD3, LRRTM4, EYS, ZNF620, F2RL3, CACNG8, GOLGA2P11, CEP43, PRKN, NFX1, TCTN1
